RNASE7 (Homo sapiens): relations recorded in curated interaction databases

RNASE7 interacts with AGPAT1 (BioGRID) [PMID 33961781]; ALDH3A1 (BioGRID) [PMID 33961781]; AMTN (BioGRID) [PMID 33961781]; APIP (BioGRID) [PMID 33961781]; APTX (BioGRID) [PMID 33961781]; ATP6AP2 (BioGRID) [PMID 33961781]; B3GALNT1 (IntAct/BioGRID) [PMID 26186194, 28514442, 33961781]; C1orf35 (BioGRID) [PMID 33961781]; CCDC103 (IntAct/BioGRID) [PMID 28514442, 33961781]; CCDC88C (IntAct/BioGRID) [PMID 28514442]; CCNC (BioGRID) [PMID 33961781]; CCR1 (BioGRID) [PMID 33961781]; CDK15 (IntAct/BioGRID) [PMID 28514442, 33961781]; CFAP298 (IntAct/BioGRID) [PMID 26186194, 28514442, 33961781]; COA5 (BioGRID) [PMID 33961781]; DDX19B (IntAct/BioGRID) [PMID 26186194, 28514442]; DEFB106A (BioGRID) [PMID 33961781]; DEFB106B (BioGRID) [PMID 33961781]; DPPA4 (IntAct/BioGRID) [PMID 28514442]; DTL (BioGRID) [PMID 33961781]; E2F6 (BioGRID) [PMID 33961781]; EHBP1 (BioGRID) [PMID 33961781]; EPHX4 (BioGRID) [PMID 33961781]; FCF1 (IntAct/BioGRID) [PMID 28514442]; FUNDC2 (BioGRID) [PMID 33961781].
RNASE7 interacts with GALNT9 (BioGRID) [PMID 33961781]; GMCL1 (IntAct/BioGRID) [PMID 28514442]; HTR3B (BioGRID) [PMID 33961781]; IFNA4 (BioGRID) [PMID 33961781]; KIR3DS1 (IntAct/BioGRID) [PMID 26186194, 28514442, 33961781]; MBD4 (BioGRID) [PMID 33961781]; MMRN1 (IntAct/BioGRID) [PMID 26186194, 28514442, 33961781]; MORN3 (IntAct/BioGRID) [PMID 28514442]; MRPL38 (IntAct/BioGRID) [PMID 28514442, 33961781]; MTHFD2L (BioGRID) [PMID 33961781]; NDST2 (BioGRID) [PMID 33961781]; NUDT3 (BioGRID) [PMID 33961781]; OR2A4 (BioGRID) [PMID 33961781]; PHF11 (BioGRID) [PMID 33961781]; PI4KA (IntAct/BioGRID) [PMID 28514442]; PI4KAP1 (BioGRID) [PMID 33961781]; PLK2 (IntAct/BioGRID) [PMID 26186194, 28514442, 33961781]; PRSS16 (BioGRID) [PMID 33961781]; PTDSS1 (BioGRID) [PMID 33961781]; RBM42 (BioGRID) [PMID 33961781]; RNH1 (IntAct/BioGRID) [PMID 26186194, 28514442, 33961781]; SARAF (BioGRID) [PMID 33961781]; SFR1 (BioGRID) [PMID 33961781]; SH2D3A (BioGRID) [PMID 33961781]; SLC25A6 (BioGRID) [PMID 33961781].
RNASE7 interacts with SLC35F2 (BioGRID) [PMID 33961781]; SLCO6A1 (IntAct/BioGRID) [PMID 28514442, 33961781]; SSUH2 (BioGRID) [PMID 33961781]; ST6GALNAC6 (BioGRID) [PMID 33961781]; STX17 (BioGRID) [PMID 33961781]; TBC1D22B (IntAct/BioGRID) [PMID 28514442]; TEFM (BioGRID) [PMID 33961781]; THAP10 (BioGRID) [PMID 33961781]; TNIP1 (BioGRID) [PMID 36898370]; UBE3A (BioGRID) [PMID 33961781]; ZIC1 (IntAct/BioGRID) [PMID 28514442, 33961781]; ZNF550 (BioGRID) [PMID 33961781]; ZSCAN12 (IntAct/BioGRID) [PMID 28514442, 33961781]; ZSWIM2 (IntAct/BioGRID) [PMID 28514442, 33961781].